Organism: Homo sapiens
Source: Gene Ontology annotations
Aspect: biological process
Evidence codes: IMP mutant phenotype; ISS sequence or structural similarity

Genes annotated directly (2):
- GSK3B (glycogen synthase kinase 3 beta): involved in, ISS (occurs in hippocampal neuron)
- NEFH (neurofilament heavy chain): involved in, IMP (occurs in axon) PMID:17498690

Further genes annotated to more specific terms (42):
ABCD1 ABCD2 ADCY10 APP ARC ARF1 ATP1A3 CDC42 CHRNA7 CTNND2 DCTN1 DIP2A DLG4 DOCK10 DVL1 EPHB1 EPHB2 EPHB3 FYN IGF1R INS INSR ITGA3 KIFBP LGMN
MAP1A MTMR2 NMNAT1 NMNAT2 NMNAT3 PAK3 PICK1 PLS1 PRNP PSEN1 PTEN SHANK1 SHANK3 TREM2 WASL WNT7A ZNF365

GO term: neuron projection organization
A process that is carried out at the cellular level which results in the assembly, arrangement of constituent parts, or disassembly of a prolongation or process extending from a neuron, e.g. an axon, or a dendrite.
Identifier: GO:0106027
Parent terms: is a plasma membrane bounded cell projection organization
Child terms with annotated genes: vestibular receptor cell stereocilium organization (1); dendritic spine organization (28); neuron projection retraction (2); neuron projection maintenance (16)
